# LEPR

Organism: Homo sapiens
Source: miEAA, miRTarBase mature

microRNAs (3):
- hsa-miR-335-5p
- hsa-miR-200c-3p
- hsa-miR-877-5p
